Organism: Schizosaccharomyces pombe
Source: PomBase single-locus phenotype annotations

Genes whose perturbation gives this phenotype (5):
- cut14 (condensin complex SMC subunit Smc2): cut14-208 (amino_acid_mutation, Not assayed or wild type, microscopy) PMID:20709788
- cut3 (condensin complex SMC subunit Smc4): cut3-477 (amino_acid_mutation, Not assayed or wild type, microscopy) PMID:20709788
- pku70 (Ku domain protein Pku70): pku70delta (deletion, microscopy) PMID:23084836
- pku80 (Ku domain protein Pku80): pku80delta (deletion, microscopy) PMID:23084836
- ter1 (ncRNA): ter1delta (deletion, gel electrophoresis) PMID:31980821

Phenotype: normal interphase mitotic telomere clustering during vegetative growth
A cellular process phenotype observed in the vegetative growth phase of the life cycle in which telomere clustering is normal (i.e. indistinguishable from wild type). Telomere clustering gathers telomeres during or prior to tethering to the nuclear periphery during interphase of the mitotic cell cycle.
Identifier: FYPO:0007269
Synonyms: normal telomere clustering during vegetative growth
Parent terms: is a normal cellular process during vegetative growth; is a chromosome region localization phenotype during vegetative growth
